Term: skin cancer
Species: Homo sapiens
Database: DISEASES (Jensen lab), knowledge channel; confidence from 1 to 5
Description: An integumentary system cancer located in the skin that is the uncontrolled growth of abnormal skin cells.
Identifier: DOID:4159
Synonyms: cancer of skin; cancer of the skin; CA - skin cancer; malignant neoplasm of skin; melanoma and non-melanoma skin cancer; skin cancers
Parent terms: is a integumentary system cancer; is a Skin Neoplasms
Child terms with annotated genes: skin carcinoma (8)

Genes annotated directly (6):
- ACTB (actin beta): confidence 2, AmyCo
- ACTG1 (actin gamma 1): confidence 2, AmyCo
- KRT1 (keratin 1): confidence 3, AmyCo | confidence 4, AmyCo
- KRT14 (keratin 14): confidence 3, AmyCo | confidence 4, AmyCo
- KRT5 (keratin 5): confidence 3, AmyCo | confidence 4, AmyCo
- LGALS7 (galectin 7): confidence 2, AmyCo

Further genes annotated to more specific terms (2):
- PTCH1 (patched 1)
- SUFU (SUFU negative regulator of hedgehog signaling)
